Suid herpesvirus 1 strain Kaplan: curated Gene Ontology annotations
Source: UniProt-GOA
Evidence codes: EXP inferred from experiment; IDA direct assay; IMP mutant phenotype; IPI physical interaction; ISS sequence or structural similarity

host cell Golgi apparatus (cellular component, GO:0044177)
- UL51 (Tegument protein UL51): located in, ISS

host cell cytoplasm (cellular component, GO:0030430)
- UL51: located in, ISS
- UL49 (Tegument protein VP22): located in, EXP PMID:41021645

host cell nucleus (cellular component, GO:0042025)
- UL49: located in, EXP PMID:41021645

host cell plasma membrane (cellular component, GO:0020002)
- US2 (28 kDa protein): located in, IDA PMID:20554783

viral tegument (cellular component, GO:0019033)
- UL51: located in, ISS

Tat protein binding (molecular function, GO:0030957)
- US2: enables, IPI with UniProtKB:P63085 PMID:20554783

identical protein binding (molecular function, GO:0042802)
- US2: enables, IPI with UniProtKB:G3G926 PMID:20554783

protein binding (molecular function, GO:0005515)
- UL36 (Peptidase C76 domain-containing protein): enables, IPI with UniProtKB:Q8UZ12 PMID:15479829
- UL37 (UL37 protein): enables, IPI with UniProtKB:Q8UZ11 PMID:15479829
- US6 (Herpesvirus glycoprotein D/GG/GX domain-containing protein): enables, IPI with UniProtKB:Q15223 PMID:11277703; enables, IPI with UniProtKB:Q9GL76 PMID:11277703
- US2: enables, IPI with UniProtKB:P63085 PMID:20554783
- UL49: enables, IPI with UniProtKB:Q6UK11 PMID:12134026

DNA-templated viral transcription (biological process, GO:0039695)
- IE (Major viral transcription factor ICP4 homolog): involved in, ISS

fusion of virus membrane with host plasma membrane (biological process, GO:0019064)
- US6: involved in, IDA PMID:11277703

viral budding (biological process, GO:0046755)
- UL36: involved in, IMP PMID:15479829

viral genome replication (biological process, GO:0019079)
- UL36: involved in, IMP PMID:15479829

virion assembly (biological process, GO:0019068)
- US8 (Envelope glycoprotein E): involved in, IMP (has input UniProtKB:Q8QXN7) PMID:12134026
